# Ventricular Premature Beat MP:0009732

Organism: Mus musculus
Source: Enrichr library MGI Mammalian Phenotype Level 4 2024
Set type: genes associated with a phenotype
Resource: http://www.informatics.jax.org/

Genes (21):
Nos1ap, Camk2n1, Mecp2, Calm2, Scn5a, Casq2, Hrc, Kcne5, Gja1, Nhlh1, Kcna1, Calm1, Des, Nebl, Dsg2, Obscn, Scn1a, Ppp1r13l, Sp4, Rangrf, Ryr2
